TTLL9 (Homo sapiens): relations recorded in curated interaction databases

TTLL9 interacts with CCT2 (IntAct/BioGRID) [PMID 28514442, 33961781]; CCT3 (IntAct/BioGRID) [PMID 28514442, 33961781]; CCT4 (BioGRID) [PMID 33961781]; CCT5 (BioGRID) [PMID 33961781]; CCT6A (BioGRID) [PMID 33961781]; CCT6B (IntAct/BioGRID) [PMID 28514442, 33961781]; CCT7 (BioGRID) [PMID 33961781]; EP300 (BioGRID) [PMID 33742100]; IFNA4 (BioGRID) [PMID 33961781]; LACRT (IntAct/BioGRID) [PMID 28514442, 33961781]; NR3C1 (BioGRID) [PMID 31182584]; TCP1 (IntAct/BioGRID) [PMID 28514442, 33961781].